# Eagle syndrome

Organism: Homo sapiens
Source: Enrichr library Rare Diseases AutoRIF Gene Lists
Set type: genes associated with a disease
Resource: https://amp.pharm.mssm.edu/geneshot/

Genes (20):
- BMP4 (bone morphogenetic protein 4)
- TNFSF11 (TNF superfamily member 11)
- HMOX1 (heme oxygenase 1)
- BCR (BCR activator of RhoGEF and GTPase)
- MAK (male germ cell associated kinase)
- DAO (D-amino acid oxidase)
- RIOX2 (ribosomal oxygenase 2)
- ARC (activity regulated cytoskeleton associated protein)
- C6 (complement C6)
- POR (cytochrome p450 oxidoreductase)
- KY (kyphoscoliosis peptidase)
- BMP2 (bone morphogenetic protein 2)
- AFP (alpha fetoprotein)
- C2 (complement C2)
- ANG (angiogenin)
- C7 (complement C7)
- DCT (dopachrome tautomerase)
- SRI (sorcin)
- SPARC (secreted protein acidic and cysteine rich)
- CAD (carbamoyl-phosphate synthetase 2, aspartate transcarbamylase, and dihydroorotase)
